Compound: Psoralen
Species: Homo sapiens
Database: DSigDB
Evidence: text mining of abstracts

Genes named with it (31):
- ABCA1 (ATP binding cassette subfamily A member 1): PMID 21150304, 23663002, 24516597, 23748776, 20525005, 22408091
- AURKB (aurora kinase B): PMID 20357140, 20357140, 21189227, 23941646, 24753227
- BBS9 (Bardet-Biedl syndrome 9): PMID 21097436, 24389355, 22066442, 24315982, 21807369
- BCL2 (BCL2 apoptosis regulator): PMID 22971197, 20168050, 23281693, 19796711, 23359184, 20638373
- CASP3 (caspase 3): PMID 20168050, 21954340, 23841272, 21793156, 24349525, 21375533
- CASP8 (caspase 8): PMID 23841272, 21712378, 24260465, 21424253, 23981054, 20697895
- CASP9 (caspase 9): PMID 24349525, 21712378, 21424253, 20697895, 20638373
- CD4 (CD4 molecule): PMID 22971197, 20831697, 22425790, 23379648, 20579213, 23082901
- CD8A (CD8 subunit alpha): PMID 24320808, 20831697, 23379648, 20579213, 21683516
- CYGB (cytoglobin): PMID 21077772, 21478368, 23602104, 22947164, 24586042, 21070145
- CYP2C8 (cytochrome P450 family 2 subfamily C member 8): PMID 23975028, 21070145, 21070145, 21070145, 21070145, 21070145
- DHX40 (DEAH-box helicase 40): PMID 21900271, 22750992, 20367470, 21434927, 23435660, 22353573
- EREG (epiregulin): PMID 23804203, 19577453, 21248286, 21248286, 21248286
- ESR1 (estrogen receptor 1): PMID 20877819, 21510635, 21333515, 22245452, 19577453
- GPX1 (glutathione peroxidase 1): PMID 21062970, 22982350, 20089305, 24163719, 22959054
- HPD (4-hydroxyphenylpyruvate dioxygenase): PMID 22990444, 22423322, 22423322, 19825016, 20401667
- IL6 (interleukin 6): PMID 24245854, 22493042, 21660860, 23981054, 23090482, 23816246
- INS (insulin): PMID 24535223, 21562645, 24803987, 23065020, 22437738
- MPO (myeloperoxidase): PMID 21084102, 24043853, 21314464, 24602773, 23816246
- OPTN (optineurin): PMID 20357140, 20720165, 20720165, 21864947, 21888450, 24354545
- PADI3 (peptidyl arginine deiminase 3): PMID 23528052, 20672878, 21385012, 24908509, 23617415, 22624950
- PARP2 (poly(ADP-ribose) polymerase 2): PMID 24260465, 24699144, 24239893, 20638373, 23179315, 23686889
- PR@: PMID 20699401, 21900271, 24773703, 21543726, 19895911, 24043853
- PRDX2 (peroxiredoxin 2): PMID 21054568, 21733313, 23514766, 23514766, 22684579
- RNASEH2A (ribonuclease H2 subunit A): PMID 20709795, 24206125, 22696189, 19443200, 24753227, 24753227
- ROS1 (ROS proto-oncogene 1, receptor tyrosine kinase): PMID 22951214, 21954340, 22970151, 20638373, 22437738
- SIRT1 (sirtuin 1): PMID 21400036, 20238161, 24206125, 24132831, 24841877, 24145604
- SLC7A1 (solute carrier family 7 member 1): PMID 23602104, 21314464, 20089305, 23922164, 22728639, 24163719
- TNF (tumor necrosis factor): PMID 22758905, 21040785, 21660860, 23816246, 24200240, 24145604
- TP53 (tumor protein p53): PMID 22121263, 23281693, 22828135, 21712378, 21733313, 24699144
- VEGFA (vascular endothelial growth factor A): PMID 23504632, 21914146, 23784812, 24319332, 23736827
